Organism: Caenorhabditis elegans
Source: WormEnrichr library RNAi Phenotypes WormBase 2018
Set type: genes associated with a phenotype

Genes (58):
- spn-4 (RRM domain-containing protein)
- plp-1 (Transcriptional activator plp-1)
- mdf-2 (HORMA domain-containing protein;Mitotic spindle assembly checkpoint protein MAD2A)
- let-526 (ARID domain-containing protein)
- mex-1 (C3H1-type domain-containing protein)
- taf-10 (Transcription initiation factor TFIID subunit 10)
- ceh-6 (Homeobox protein ceh-6)
- zyg-1 (putative serine/threonine-protein kinase zyg-1)
- lit-1 (Serine/threonine kinase NLK)
- eef-2 (Elongation factor 2)
- sbp-1 (Processed sterol regulatory element binding protein sbp-1)
- hsf-1 (Heat shock transcription factor hsf-1)
- rsl-24D1 (putative ribosome biogenesis protein RLP24)
- pos-1 (RNA-binding protein pos-1)
- tbx-33 (Putative T-box protein 33)
- rpoa-2 (DNA-directed RNA polymerase I subunit RPA2 homolog)
- pie-1 (Pharynx and intestine in excess protein 1)
- bub-3 (Mitotic checkpoint protein bub-3)
- mex-5 (Zinc finger protein mex-5)
- mys-1 (Histone acetyltransferase Tip60 homolog)
- nog-1 (Nucleolar GTP-binding protein 1)
- cbp-1 (Protein cbp-1)
- nhr-10 (Nuclear hormone receptor family member nhr-10)
- ama-1 (DNA-directed RNA polymerase II subunit RPB1)
- glp-1 (glp-1/Notch intracellular domain)
- eif-1.A (Eukaryotic translation initiation factor 4C)
- eat-6 (Sodium/potassium-transporting ATPase subunit alpha)
- med-1 (GATA-type domain-containing protein)
- fos-1 (Transcription factor fos-1)
- pabp-2 (RRM domain-containing protein)
- sptf-3 (Specificity protein transcription factor 3)
- sknr-1 (BZIP domain-containing protein)
- pop-1 (Protein pop-1)
- pha-4 (Defective pharyngeal development protein 4)
- daf-16 (Forkhead box protein O)
- rps-4 (Small ribosomal subunit protein eS4)
- wrm-1 (Armadillo repeat-containing protein wrm-1)
- taf-4 (Transcription initiation factor TFIID subunit 4)
- eri-1 (3'-5' exonuclease eri-1)
- copg-1 (Coatomer subunit gamma;putative coatomer subunit gamma)
- utx-1 (JmjC domain-containing protein)
- san-1 (BUB1 N-terminal domain-containing protein)
- dph-1 (2-(3-amino-3-carboxypropyl)histidine synthase subunit 1)
- pno-1 (RNA-binding protein pno-1)
- mom-2 (Protein mom-2)
- R119.5 (Protein-L-isoaspartate O-methyltransferase domain-containing protein 1)
- xpf-1 (DNA repair endonuclease XPF)
- sap-49 (Splicing factor 3B subunit 4)
- skn-1 (BZIP domain-containing protein;Protein skinhead-1)
- set-16 (PHD-type domain-containing protein)
- med-2 (GATA-type domain-containing protein)
- pal-1 (Homeobox protein pal-1)
- eef-1G (putative elongation factor 1-gamma)
- csp-2 (Putative inactive caspase subunit p14)
- vep-1 (Myb-like domain-containing protein)
- repo-1 (Splicing factor 3A subunit 2)
- taf-9 (Transcription initiation factor TFIID subunit 9)
- snfc-5 (SWI/SNF Subunit INI1 DNA binding domain-containing protein)

Gene list: transgene expression undetectable WBPhenotype:0001375
